Relations of Homo sapiens WDR12 in curated interaction databases, through Pathway Commons

WDR12 interacts with ACBD3 (BioGRID) [PMID 22863883]; ANLN (BioGRID) [PMID 31586073]; BIRC3 (BioGRID) [PMID 30948266]; BMI1 (BioGRID) [PMID 24457600]; BOP1 (IntAct/BioGRID) [PMID 16043514, 16738141, 17353269, 25825154, 26601951, 35271311]; BRD4 (BioGRID) [PMID 30554943]; BRD7 (BioGRID) [PMID 30940648]; BRIX1 (BioGRID) [PMID 26344197]; BTRC (BioGRID) [PMID 25900982]; BYSL (BioGRID) [PMID 26344197]; CASQ2 (IntAct/BioGRID) [PMID 26186194, 28514442, 33961781]; CCNF (BioGRID) [PMID 36114006]; CHCHD1 (BioGRID) [PMID 32877691]; CHMP4C (BioGRID) [PMID 31586073]; CHMP7 (BioGRID) [PMID 26344197]; CIT (BioGRID) [PMID 31586073]; CSNK2A1 (IntAct/BioGRID) [PMID 32707033, 35271311]; CSNK2A2 (BioGRID) [PMID 35271311]; CSNK2B (BioGRID) [PMID 26344197]; CUL4B (IntAct) [PMID 21145461]; DDRGK1 (BioGRID) [PMID 32807901]; DDX19A (BioGRID) [PMID 26344197]; DDX24 (BioGRID) [PMID 26344197]; DDX27 (BioGRID) [PMID 25825154, 35271311]; DDX54 (BioGRID) [PMID 26344197].
WDR12 interacts with DDX6 (BioGRID) [PMID 22939629]; DGCR8 (IntAct/BioGRID) [PMID 28514442]; DNAAF10 (BioGRID) [PMID 22863883]; DNAJB6 (BioGRID) [PMID 33957083]; DNAJC9 (BioGRID) [PMID 33957083]; DOT1L (BioGRID) [PMID 35850772]; EBNA1BP2 (BioGRID) [PMID 26344197]; ESR1 (IntAct/BioGRID) [PMID 31527615]; ESR2 (BioGRID) [PMID 29509190]; FBXW11 (BioGRID) [PMID 25900982]; FHIP1B (IntAct) [PMID 34882091]; FLNA (BioGRID) [PMID 37689310]; FOXA1 (BioGRID) [PMID 27926873]; FTSJ3 (BioGRID) [PMID 26344197]; GRK5 (BioGRID) [PMID 22952844]; GTPBP4 (BioGRID) [PMID 26344197]; H1-2 (BioGRID) [PMID 18258596]; H1-3 (BioGRID) [PMID 33961781]; H1-4 (BioGRID) [PMID 33961781]; H2AC4 (BioGRID) [PMID 27248496]; H2AC8 (BioGRID) [PMID 27248496]; H3C1 (BioGRID) [PMID 36089195]; H3C10 (BioGRID) [PMID 36089195]; H3C11 (BioGRID) [PMID 36089195]; H3C12 (BioGRID) [PMID 36089195].
WDR12 interacts with H3C2 (BioGRID) [PMID 36089195]; H3C3 (BioGRID) [PMID 36089195]; H3C4 (BioGRID) [PMID 36089195]; H3C6 (BioGRID) [PMID 36089195]; H3C7 (BioGRID) [PMID 36089195]; H3C8 (BioGRID) [PMID 36089195]; HNF1A (BIND) [PMID 14988562]; HNF4A (BIND) [PMID 14988562]; HNRNPDL (BioGRID) [PMID 26344197]; IFI16 (IntAct/BioGRID) [PMID 25665578, 25693804, 31665637]; IGHMBP2 (IntAct/BioGRID) [PMID 28514442]; IL17B (BioGRID) [PMID 33961781]; INPP1 (BioGRID) [PMID 22939629]; KIF14 (BioGRID) [PMID 31586073]; KIF23 (BioGRID) [PMID 31586073]; KMT2E (BioGRID) [PMID 26678539]; KRR1 (BioGRID) [PMID 33961781]; LRRK2 (IntAct) [PMID 31046837]; LYAR (BioGRID) [PMID 33961781]; MDN1 (BioGRID) [PMID 26601951]; MEN1 (BioGRID) [PMID 35850772]; MNDA (IntAct/BioGRID) [PMID 25665578]; MOB3C (BioGRID) [PMID 37536630]; MRTO4 (BioGRID) [PMID 26344197]; MTDH (BioGRID) [PMID 22199357].
WDR12 interacts with MYC (BioGRID) [PMID 36424410]; NEIL1 (BioGRID) [PMID 33961781]; NIFK (IntAct/BioGRID) [PMID 26186194, 28514442]; NOC3L (BioGRID) [PMID 26344197]; NOTCH1 (HPRD) [PMID 11827460]; NPM1 (BioGRID) [PMID 33961781, 35271311]; NPM3 (BioGRID) [PMID 33961781, 35271311]; NR2C2 (BioGRID) [PMID 30463901]; OBSL1 (BioGRID) [PMID 31343991]; ONECUT1 (BIND) [PMID 14988562]; OPTN (BioGRID) [PMID 33545068]; PES1 (IntAct/BioGRID) [PMID 16043514, 16738141, 17353269, 25825154, 28514442, 30021884 and 2 more]; PLEKHA4 (BioGRID) [PMID 31091453]; PNMA8A (BioGRID) [PMID 33961781]; PPM1G (BioGRID) [PMID 35271311]; PPP2CB (BioGRID) [PMID 22863883]; PPP3CB (BioGRID) [PMID 22863883]; PRC1 (BioGRID) [PMID 31586073]; PRKN (BioGRID) [PMID 35256949, 35509820]; PRKRA (BioGRID) [PMID 33961781]; PRNP (BioGRID) [PMID 36543142]; PSPC1 (BioGRID) [PMID 26344197]; PUS1 (BioGRID) [PMID 26344197]; PYHIN1 (BioGRID) [PMID 28077445]; RAF1 (BioGRID) [PMID 36244648].
WDR12 interacts with RARA (BioGRID) [PMID 33961781, 35271311]; RNF113A (BioGRID) [PMID 35819319]; RNF2 (BioGRID) [PMID 24457600]; RPL13 (BioGRID) [PMID 33961781]; RPL28 (BioGRID) [PMID 33961781]; RPL3 (BioGRID) [PMID 33961781]; RPL36 (BioGRID) [PMID 26344197, 33961781]; RPL4 (BioGRID) [PMID 26344197]; RPL7 (BioGRID) [PMID 26344197]; RPL7L1 (BioGRID) [PMID 35271311]; RPS6 (IntAct/BioGRID) [PMID 29568061]; RPUSD2 (BioGRID) [PMID 22863883]; RRP1B (IntAct) [PMID 20926688]; RTCB (BioGRID) [PMID 26344197]; SEPHS1 (BioGRID) [PMID 22939629, 26344197]; SIRT7 (BioGRID) [PMID 22586326]; SNF8 (BioGRID) [PMID 22863883]; SNRNP70 (BioGRID) [PMID 29802200]; SRPK2 (BioGRID) [PMID 33961781]; SRSF5 (BioGRID) [PMID 22863883, 33961781]; STAU1 (BioGRID) [PMID 29395067]; STIP1 (BioGRID) [PMID 33239621]; SUGT1 (BioGRID) [PMID 22939629]; TARDBP (IntAct) [PMID 32814053]; TBC1D13 (BioGRID) [PMID 22939629].
WDR12 interacts with TBCD (BioGRID) [PMID 22863883]; TMCO5A (IntAct/BioGRID) [PMID 30021884]; TOM1 (BioGRID) [PMID 22863883]; TOMM34 (BioGRID) [PMID 22939629]; TP53 (BioGRID) [PMID 32807901]; TRIM67 (BioGRID) [PMID 36215168]; TSG101 (BioGRID) [PMID 22939629]; TSN (BioGRID) [PMID 22863883]; TUFM (BioGRID) [PMID 26344197]; TXN2 (BioGRID) [PMID 26344197]; UBE2Z (BioGRID) [PMID 22939629]; USP14 (BioGRID) [PMID 22939629]; VAT1 (BioGRID) [PMID 22939629]; VHL (IntAct) [PMID 32814053]; VPS25 (BioGRID) [PMID 22863883]; VPS29 (BioGRID) [PMID 22863883]; VPS36 (BioGRID) [PMID 22863883]; VPS37B (BioGRID) [PMID 22939629]; WDR5 (BioGRID) [PMID 17041588]; WDR55 (IntAct/BioGRID) [PMID 28514442, 33961781]; XPO1 (BioGRID) [PMID 22939629]; ZC3H18 (BioGRID) [PMID 29298432].
WDR12 is in a complex with BOP1 (IntAct/CORUM) [PMID 14681455, 16043514, 17353269, 24120868, 25825154]; DDX27 (CORUM) [PMID 25825154]; PES1 (IntAct/CORUM) [PMID 14681455, 16043514, 17353269, 24120868, 25825154].